Disease: immune dysregulation, neurodevelopmental defects, and colitis
Species: Rattus norvegicus
Database: Rat Genome Database disease ontology annotations
Description: A physical disorder characterized by eye and brain abnormalities, inflammatory bowel disease, immune dysregulation, and other developmental issues that has material basis in homozygous or compound heterozygous mutation in the ITGAV gene on chromosome 2q32.
Identifier: DOID:0070720
Synonyms: IDNDC
Parent terms: is a autosomal recessive disease; is a physical disorder
Evidence codes: ISO sequence orthology

Genes annotated directly (1):
- Itgav (integrin subunit alpha V): ISO from OMIM; ISO from ClinVar PMID:25741868
